oxidoreductase activity, acting on the CH-CH group of donors, NAD or NADP as acceptor
Saccharomyces cerevisiae S288C, Gene Ontology annotations

Catalysis of an oxidation-reduction (redox) reaction in which a CH-CH group acts as a hydrogen or electron donor and reduces NAD or NADP.

Identifier: GO:0016628
Parent terms: is a oxidoreductase activity, acting on the CH-CH group of donors
Child terms with annotated genes: Delta24(24-1) sterol reductase activity (1); prephenate dehydrogenase (NADP+) activity (1); 2,4-dienoyl-CoA reductase (NADPH) activity (1); prephenate dehydrogenase (NAD+) activity (1); fumarate reductase (NADH) activity (2); enoyl-[acyl-carrier-protein] reductase [NAD(P)H] activity (2); trans-2-enoyl-CoA reductase (NADPH) activity (1); 2-alkenal reductase [NAD(P)H] activity (1); precorrin-2 dehydrogenase activity (1); Delta14-sterol reductase activity (1); Delta24-sterol reductase activity (1); very-long-chain enoyl-CoA reductase activity (1); RNA dihydrouridine synthase activity (4); polyprenal reductase activity (1)
Aspect: molecular function
Evidence codes: IEA electronic annotation

Genes annotated directly (3):
- ERG4 (delta(24(24(1)))-sterol reductase): enables, IEA
- ERG24 (delta(14)-sterol reductase): enables, IEA
- YML131W (uncharacterized protein): enables, IEA

Further genes annotated to more specific terms (14):
DFG10, DUS1, DUS3, DUS4, ETR1, FAS1, FRD1, MET8, OSM1, SMM1, SPS19, TSC13, TYR1, ZTA1
